mmu-miR-6537-5p
Mus musculus, DIANA-TarBase v9

Targets supported by HITS-CLIP (8):
Psap, Irf1, Ece1, Nrros, Cldn4, Krt14, Med28, Rrm2
